# phosphotyrosine residue binding

Organism: Homo sapiens
Source: miEAA, miRPathDB GO Molecular function mature

microRNAs (20):
- hsa-miR-497-5p
- hsa-miR-214-3p
- hsa-miR-6838-5p
- hsa-miR-195-5p
- hsa-miR-126-3p
- hsa-miR-9-3p
- hsa-miR-200c-3p
- hsa-miR-424-5p
- hsa-miR-218-1-3p
- hsa-miR-200b-3p
- hsa-miR-6165
- hsa-miR-1255a
- hsa-miR-15b-5p
- hsa-miR-429
- hsa-miR-132-3p
- hsa-miR-455-5p
- hsa-miR-1255b-5p
- hsa-miR-15a-5p
- hsa-miR-550a-3p
- hsa-miR-6081
